mitochondrial tRNA modification
Rattus norvegicus, Gene Ontology annotations

The covalent alteration of one or more nucleotides within a mitochondrial tRNA molecule to produce a mitochondrial tRNA molecule with a sequence that differs from that coded genetically.

Identifier: GO:0070900
Parent terms: is a tRNA modification; is a mitochondrial tRNA processing; is a mitochondrial RNA modification
Child terms with annotated genes: mitochondrial tRNA wobble uridine modification (3); mitochondrial tRNA methylation (3); mitochondrial tRNA pseudouridine synthesis (2); mitochondrial tRNA thio-modification (1)
Aspect: biological process
Evidence codes: IBA biological aspect of ancestor; IEA electronic annotation; ISO sequence orthology

Genes annotated directly (4):
- Cdk5rap1 (CDK5RAP1 mitochondrial tRNA methylthiotransferase): acts upstream of or within, ISO | involved in, IBA
- Gtpbp3 (GTP binding protein 3): involved in, IEA
- Mettl8 (methyltransferase 8, tRNA N3-cytidine): involved in, ISO
- Trit1 (tRNA isopentenyltransferase 1): involved in, IEA; ISO

Further genes annotated to more specific terms (7):
- Hsd17b10 (hydroxysteroid (17-beta) dehydrogenase 10)
- Mto1 (mitochondrial tRNA translation optimization 1)
- Rpusd4 (RNA pseudouridine synthase D4)
- Trmt10c (tRNA methyltransferase 10C, mitochondrial RNase P subunit)
- Trmt5 (tRNA methyltransferase 5)
- Trmu (tRNA mitochondrial 2-thiouridylase)
- Trub2 (TruB pseudouridine synthase family member 2)
